# RNA polymerase III complex

Organism: Mus musculus
Source: Gene Ontology annotations
Aspect: cellular component
Evidence codes: IBA biological aspect of ancestor; IEA electronic annotation; ISO sequence orthology; ISS sequence or structural similarity

RNA polymerase III, one of three nuclear DNA-directed RNA polymerases found in all eukaryotes, is a multisubunit complex; typically it produces 5S rRNA, tRNAs and some of the small nuclear RNAs. Two large subunits comprise the most conserved portion including the catalytic site and share similarity with other eukaryotic and bacterial multisubunit RNA polymerases. The remainder of the complex is composed of smaller subunits (generally ten or more), some of which are also found in RNA polymerase I and others of which are also found in RNA polymerases I and II. Although the core is competent to mediate ribonucleic acid synthesis, it requires additional factors to select the appropriate template.

Genes annotated directly (13):
- Crcp (calcitonin gene-related peptide-receptor component protein): part of, IEA; IBA; ISO
- Polr1c (polymerase (RNA) I polypeptide C): part of, ISO; IBA; IEA
- Polr2k (polymerase (RNA) II (DNA directed) polypeptide K): part of, IBA; ISO
- Polr2l (polymerase (RNA) II (DNA directed) polypeptide L): part of, IBA; ISO
- Polr3a (polymerase (RNA) III (DNA directed) polypeptide A): part of, ISO
- Polr3b (polymerase (RNA) III (DNA directed) polypeptide B): part of, ISO; IBA; IEA
- Polr3c (polymerase (RNA) III (DNA directed) polypeptide C): part of, IEA; ISO; IBA
- Polr3d (polymerase (RNA) III (DNA directed) polypeptide D): part of, IEA; ISO; IBA
- Polr3e (polymerase (RNA) III (DNA directed) polypeptide E): part of, ISO; IBA; IEA
- Polr3f (polymerase (RNA) III (DNA directed) polypeptide F): part of, IEA; ISO; IBA
- Polr3g (polymerase (RNA) III (DNA directed) polypeptide G): part of, ISO; IBA
- Polr3gl (polymerase (RNA) III (DNA directed) polypeptide G like): part of, IBA; ISO PMID:24107381
- Polr3h (polymerase (RNA) III (DNA directed) polypeptide H): part of, ISS; IBA; IEA; ISO

Genes annotated directly: part of, IBA; IEA; ISO (5):
- Polr1d (polymerase (RNA) I polypeptide D)
- Polr2e (polymerase (RNA) II (DNA directed) polypeptide E)
- Polr2f (polymerase (RNA) II (DNA directed) polypeptide F)
- Polr2h (polymerase (RNA) II (DNA directed) polypeptide H)
- Polr3k (polymerase (RNA) III (DNA directed) polypeptide K)

Identifier: GO:0005666
Synonyms: DNA-directed RNA polymerase III complex
Parent terms: is a DNA-directed RNA polymerase complex; is a nuclear protein-containing complex
